Organism: Homo sapiens
Source: Enrichr library Rare Diseases GeneRIF ARCHS4 Predictions
Set type: genes associated with a disease
Resource: https://www.ncbi.nlm.nih.gov/gene/about-generif

Genes (200):
ABCA7, ABHD17A, ACAP1, ACP5, ADAM8, ADCY7, AKNA, AMPD3, ANXA11, AP5Z1, APOBR, ARAP1, ARHGAP27, ARHGAP30, ARHGAP4, ARHGAP45, ARHGAP9, ARHGEF1, ARHGEF2, ARID5A, ARPC1B, ARRB2, ARSA, ATP2A3, BCL3,
C11orf21, C1QA, CAPG, CARD11, CARMIL2, CCDC88B, CCM2, CD14, CD37, CD4, CD53, CD68, CDC42SE1, CLCN7, CORO1A, CORO7, CRTC2, CSF1R, CSK, CTDSP1, CTSB, CTSZ, CYBA, CYTH1, CYTH4,
DEF6, DENND1C, DENND4B, DOCK2, DOK3, DPP7, EFHD2, EHBP1L1, EHD1, ELF4, EMILIN2, EML3, ETS1, EVL, FAM78A, FBRS, FCGRT, FERMT3, FGD3, FMNL1, GAK, GMIP, GNAI2, GPSM3, GRK2,
GRK6, GRN, HCK, HCLS1, HK3, HLA-A, HLA-B, HLA-E, IFI30, IKZF1, IL10RA, IL16, IL4R, INPP5D, IRF5, ITGAL, ITGAX, JAK3, KCNAB2, KLF13, KLF2, LAPTM5, LCP2, LENG8, LGALS9,
LILRB2, LILRB4, LIMD2, LRCH4, LSP1, MAN2B1, MAPKAPK2, MED15, MGAT1, MLLT6, MVP, MYO1G, MYO9B, NBEAL2, NCF4, NCKAP1L, NFKB2, NFKBIE, NINJ1, NLRC5, NLRP1, NOP53, NRROS, OGFR, OSCAR,
PARP10, PARVG, PIK3CD, PIK3R5, PILRA, PLCB2, PLEKHO1, PLEKHO2, PPM1M, PPP1R18, PPP6R1, PRKCD, PSD4, PSTPIP1, PTK2B, PTPN6, RAB7B, RAC2, RAPGEF1, RASA3, RASAL3, RASGRP2, RASSF5, RELB, RHOG,
RIN3, RNF166, RPS6KA1, RUNX3, SAP25, SASH3, SBNO2, SEPTIN9, SH3BP1, SHKBP1, SIGIRR, SIGLEC9, SIPA1, SLC15A3, SLC8B1, SMAP2, SPI1, STAT5A, STAT6, STXBP2, SUN2, TBC1D10C, TCIRG1, TEPSIN, TFEB,
TGFB1, THEMIS2, TICAM1, TMEM259, TMEM63A, TNFRSF14, TNFRSF1B, TNIP1, TOM1, TRABD, TRAPPC14, TRPV2, TYK2, TYMP, TYROBP, UBA7, UNC13D, UNC93B1, USF2, VASP, VAV1, WAS, WDR81, WIPF1, ZAP70

Gene list: Lipoid proteinosis of Urbach and Wiethe
